Organism: Pseudomonas aeruginosa PAO1
Source: Gene Ontology annotations
Aspect: biological process
Evidence codes: IBA biological aspect of ancestor; IEA electronic annotation

Genes annotated directly (2):
- PA0962 (DNA-binding stress protein): involved in, IBA
- PA0947: involved in, IEA; IBA

GO term: negative regulation of DNA-templated DNA replication initiation
Any process that stops, prevents, or reduces the frequency, rate or extent of initiation of DNA-dependent DNA replication.
Identifier: GO:0032297
Synonyms: down regulation of DNA replication initiation; down-regulation of DNA replication initiation; downregulation of DNA replication initiation; negative regulation of DNA-dependent DNA replication initiation
Parent terms: is a regulation of DNA-templated DNA replication initiation; is a negative regulation of DNA-templated DNA replication
Regulates: negatively regulates DNA replication initiation
